GO term: trophectodermal cell proliferation
Species: Rattus norvegicus
Database: Gene Ontology annotations
Description: The proliferation of cells in the trophectoderm.
Identifier: GO:0001834
Synonyms: trophectoderm cell proliferation
Parent terms: is a cell population proliferation; part of blastocyst growth
Aspect: biological process
Evidence codes: ISO sequence orthology

Genes annotated directly (4):
- Dicer1 (dicer 1 ribonuclease III): acts upstream of or within, ISO
- Acvr1c (activin A receptor type 1C): acts upstream of or within, ISO
- Esrrb (estrogen-related receptor beta): acts upstream of or within, ISO
- Zpr1 (ZPR1 zinc finger): involved in, ISO
